androgen receptor binding
Mus musculus, miEAA, miRPathDB GO Molecular function mature

microRNAs (2):
- mmu-miR-503-5p
- mmu-miR-664-3p
